GO term: propionyl-CoA metabolic process
Species: Homo sapiens
Database: Gene Ontology annotations
Description: The chemical reactions and pathways involving propionyl-CoA.
Identifier: GO:1902858
Synonyms: propionyl-CoA metabolism
Parent terms: is a fatty-acyl-CoA metabolic process
Child terms with annotated genes: propionyl-CoA catabolic process (3); propionyl-CoA biosynthetic process (1)
Aspect: biological process
Evidence codes: IEA electronic annotation; ISS sequence or structural similarity

Genes annotated directly (2):
- NUDT19 (nudix hydrolase 19): involved in, ISS; IEA
- NUDT7 (nudix hydrolase 7): involved in, ISS; IEA

Further genes annotated to more specific terms (3):
- ACAT1 (acetyl-CoA acetyltransferase 1)
- MMUT (methylmalonyl-CoA mutase)
- NUDT8 (nudix hydrolase 8)
